Organism: Danio rerio
Source: FishEnrichr library GO Biological Process GeneRIF Predicted zscore
Set type: genes predicted for the term from their co-expression with genes already linked to it

Genes (92):
wnt5b, lamb1a, ssrp1a, esco2, her1, slc43a1a, tp53, ddx46, fbl, hspb1, nucleolin, ruvbl2, id1, ddx39ab, utp25, wls, crabp2b, pak2a, kri1, dusp6, ybx1, carm1, gata6, dhfr, cdk1,
gpc4, foxi1, dbt, ewsr1a, rock2a, yap1, ajuba, wee1, smarcc1a, slc16a1b, snai1a, cdx4, metap2b, plrg1, sec31a, inppl1a, ccnd1, ddx27, dpy30, pcna, actl6a, snu13b, nolc1, akt2, gar1,
dld, cers2b, hdac1, gsc, ncaph, elavl1a, prim1, prps1a, etv4, nog1, fgf3, dvl2, fzd7a, sec13, ptbp1a, krt8, ror2, efnb2b, hes3, nop10, ism1, dkc1, apela, gspt1l, selenoh,
alcamb, smo, sox19a, sp5l, rap1aa, lft1, arf1, eif4ebp3l, vangl2, smarca4a, sfrp1a, her8a, hes6, eftud2, pes1, cdh2, panx1a

Set: protein sumoylation (GO:0016925)
